Compound: KX2-391
Species: Homo sapiens
Database: DSigDB
Evidence: ChEMBL activity

Targets (1):
- LCK (LCK proto-oncogene, Src family tyrosine kinase)
